# 15735721-SuppTable1a

Organism: Homo sapiens
Source: Harmonizome dataset GeneSigDB Published Gene Signatures
Set type: PubMedID
Association: gene-PubMedID associations by PubMedID of publication reporting gene signature
Measurement: association by data aggregation

Genes (195):
ABCA1, ADM, AGT, AGTPBP1, AKAP12, AMOTL2, ANGPTL4, ASAP2, ATF3, ATP2B4, ATP5MC2, BACH1, BCL2A1, BCL3, BCL6, BMAL2, C1R, C1S, C3, C3orf52, CAPN15, CASP4, CCL2, CDC37L1, CEACAM1,
CEBPD, CEMIP, CEMIP2, CHD1, CHD7, CHST11, CHST15, CITED2, CLIP1, CLMN, COL5A1, CPM, CTSB, CTSL, CXCL2, CYP26B1, DAPK3, DDX21, DICER1, DPYD, DUSP1, DUSP5, EFNA1, EFNB2, EGFR,
ELF3, ELL2, EPAS1, ETS2, FEM1C, FERMT2, FGA, FGB, FGG, FLNB, FLRT3, FOSL1, FOSL2, G0S2, GADD45B, GATA6, GFPT2, GK, GPRC5A, GPX4, GRAMD4, GRB10, GRIN1, GRPEL1, HCAR3,
HEG1, HIC2, HK1, HK2, HRH1, ICAM1, IGFBP1, IL1R1, IL4R, IL6R, IRF1, ITK, JAK2, JUN, JUNB, KDM7A, KDSR, KLF4, LAMA3, LARP4, LBH, LBP, LDLR, LOXL2, LPCAT1,
LYN, MAFK, MAP2K3, MBNL2, MYC, MYL10, NAMPT, NDRG1, NFIL3, NNMT, NPC1, NR1D1, NUP58, PALM2AKAP2, PDLIM7, PELI2, PFKFB3, PITPNC1, PLAGL1, PLAU, PLAUR, PLEC, PLIN3, PLOD2, PLPP3,
PMAIP1, PNP, PPIF, PPP1R15A, PPP3R1, PRRC2C, PTPRF, RAB27A, RARRES1, RBMS1, RCOR1, RMND5A, RND3, SAA2, SAMD4A, SAT1, SBNO2, SDC4, SERPINA3, SERPINB1, SERPINB3, SERPINB4, SERPINB9, SERPINE1, SERPINE2,
SERTAD2, SFN, SGK1, SLC19A3, SLC25A37, SLC2A14, SLC2A3, SLC39A8, SLC4A7, SLC7A1, SOCS3, SOD2, SOWAHC, SPIDR, SPSB1, STAT2, STAT3, STK17A, STOM, TEAD4, TFPI2, THBD, THBS1, TIAM1, TIPARP,
TMEM184B, TNFAIP8, TNFRSF12A, TNPO1, TOP1, TRAF4, TRIB1, TRIO, TUFT1, UGCG, USP12, VLDLR, WEE1, WSB1, YBX3, ZBTB10, ZC3H12A, ZFHX3, ZFP36, ZYX

Study: PMID:15735721
Link: http://genesigdb.org/genesigdb/signaturedetail.jsp?signatureId=15735721-SuppTable1a
